Organism: Homo sapiens
Source: Alliance of Genome Resources disease annotations (part 2 of 2)
Evidence codes: IAGP association of genotype and phenotype; IDA direct assay; IEA electronic annotation; IEP expression pattern; IMP mutant phenotype

Associated genes, continued:
- KCNMB1: implicated, IAGP PMID:16293791; IAGP | implicated via orthology, IEA based on Kcnmb1 (Rno)
- KCNN4: marker, IEP PMID:26502942; IEP PMID:24524604 | implicated via orthology, IEA based on Kcnn4 (Rno)
- KCNQ1: implicated via orthology, IEA based on Kcnq1 (Rno)
- KDR: marker via orthology, IEA based on Kdr (Rno) | implicated, IAGP PMID:20630084
- KIF6: implicated, IAGP PMID:34961832
- KL: implicated via orthology, IEA based on Kl (Rno)
- KLK1: implicated, IAGP PMID:15905889; IDA PMID:17272402 | marker via orthology, IEA based on Klk1 (Rno) | implicated via orthology, IEA based on Klk1b3 (Rno)
- KLK2: implicated via orthology, IEA based on Klk1b3 (Rno) | marker via orthology, IEA based on Klk1 (Rno)
- KLK3: implicated via orthology, IEA based on Klk1b3 (Rno) | marker via orthology, IEA based on Klk1 (Rno)
- KLKB1: marker, IEP PMID:12716755
- KYNU: implicated via orthology, IEA based on Kynu (Rno)
- LDHA: marker via orthology, IEA based on Ldha (Rno)
- LEP: implicated, IAGP PMID:19204185 | implicated via orthology, IEA based on Lep (Rno)
- LEPR: implicated via orthology, IEA based on Lepr (Rno) | implicated, IAGP PMID:10999797
- LGALS3: marker via orthology, IEA based on Lgals3 (Rno)
- LINC02210-CRHR1: implicated via orthology, IEA based on Crhr1 (Rno)
- LIPE: implicated, IAGP PMID:17318300
- LIPG: implicated via orthology, IEA based on Lipg (Rno)
- LOX: implicated via orthology, IEA based on Lox (Rno) | implicated, IDA PMID:8562290
- LPL: implicated, IAGP PMID:16132104
- LRP2: implicated via orthology, IEA based on Lrp2 (Rno)
- MAP1LC3A: marker via orthology, IEA based on Map1lc3a (Rno)
- MAPK8: implicated via orthology, IEA based on Mapk8 (Rno)
- MAS1: implicated via orthology, IEA based on Mas1 (Rno)
- MFN2: marker via orthology, IEA based on Mfn2 (Rno)
- MIF: implicated via orthology, IEA based on Mif (Rno)
- MIR145: marker, IEP PMID:23339529
- MIR214: implicated via orthology, IEA based on Mir214 (Rno) | marker, IEP PMID:30049682
- MME: implicated via orthology, IEA based on Mme (Rno)
- MMP1: implicated, IDA PMID:15363819 | marker, IEP PMID:19506087
- MMP2: implicated, IDA PMID:16840178 | marker via orthology, IEA based on Mmp2 (Rno)
- MMP7: marker via orthology, IEA based on Mmp7 (Rno)
- MMP9: marker via orthology, IEA based on Mmp9 (Rno) | implicated, IAGP PMID:16780738; IDA PMID:16840178 | marker, IEP PMID:15363819
- MOV10: implicated, IAGP PMID:24338417
- MSX2: marker via orthology, IEA based on Msx2 (Rno)
- MTOR (mechanistic target of rapamycin kinase): implicated via orthology, IEA based on Mtor (Rno)
- MTPN: implicated via orthology, IEA based on Mtpn (Rno)
- MTR: implicated, IAGP PMID:15148588
- MTTP: implicated, IAGP PMID:16328015
- MYBPH (myosin binding protein H): implicated via orthology, IEA based on Mybph (Rno)
- MYH7: marker via orthology, IEA based on Myh7 (Rno)
- MYO6: implicated via orthology, IEA based on Myo6 (Rno)
- MYOD1: marker via orthology, IEA based on Myod1 (Rno)
- NCF2: marker via orthology, IEA based on Ncf2 (Rno)
- NFE2L2: marker via orthology, IEA based on Nfe2l2 (Rno)
- NFKBIA: marker via orthology, IEA based on Nfkbia (Rno)
- NGF: marker via orthology, IEA based on Ngf (Rno)
- NGFR: implicated via orthology, IEA based on Ngfr (Rno)
- NHERF1: marker via orthology, IEA based on Nherf1 (Rno)
- NHERF2 (NHERF family PDZ scaffold protein 2): marker via orthology, IEA based on Nherf2 (Rno)
- NISCH: implicated via orthology, IEA based on Nisch (Rno)
- NOS1: marker via orthology, IEA based on Nos1 (Rno)
- NOS2: marker via orthology, IEA based on Nos2 (Rno)
- NOS3: implicated, IAGP PMID:9674630 | implicated via orthology, IEA based on Nos3 (Rno)
- NOX4: marker via orthology, IEA based on Nox4 (Rno)
- NPHP3: implicated, IAGP PMID:19177160
- NPPA: marker via orthology, IEA based on Nppa (Rno) | implicated via orthology, IEA based on Nppa (Mmu)
- NPPB: marker via orthology, IEA based on Nppb (Rno) | implicated, IAGP PMID:17554401
- NPPC: marker, IEP PMID:11775888 | implicated, IAGP PMID:12452325
- NPR1: implicated via orthology, IEA based on Npr1 (Rno)
- NPR3: implicated, IAGP PMID:12872042
- NPY: marker via orthology, IEA based on Npy (Rno) | implicated, IAGP PMID:11689216
- NPY1R: implicated via orthology, IEA based on Npy1r (Rno)
- NQO1: implicated, IAGP PMID:25529925 | implicated via orthology, IEA based on Nqo1 (Rno)
- NR2F2: implicated via orthology, IEA based on Nr2f2 (Rno)
- NR3C1: implicated via orthology, IEA based on Nr3c1 (Rno)
- NR3C2: implicated, IAGP
- NTM: implicated, IAGP PMID:34231218
- NUDT1: marker via orthology, IEA based on Nudt1 (Rno)
- OGG1 (8-oxoguanine DNA glycosylase): implicated, IAGP PMID:25529925
- OLR1: marker via orthology, IEA based on Olr1 (Rno)
- OPA1 (OPA1 mitochondrial dynamin like GTPase): marker via orthology, IEA based on Opa1 (Rno)
- OXT: implicated via orthology, IEA based on Oxt (Rno)
- OXTR: marker via orthology, IEA based on Oxtr (Rno)
- PAPPA: marker, IEP PMID:12224070
- PDGFB: marker via orthology, IEA based on Pdgfb (Rno)
- PDGFRA: marker via orthology, IEA based on Pdgfra (Rno)
- PDGFRB: marker via orthology, IEA based on Pdgfrb (Rno)
- PGF (placental growth factor): marker, IEP PMID:12808329
- PIK3R1: implicated via orthology, IEA based on Pik3r1 (Rno)
- PKM: marker via orthology, IEA based on Pkm (Rno)
- PLCD1: marker via orthology, IEA based on Plcd1 (Rno)
- PLEKHA7: implicated via orthology, IEA based on Plekha7 (Rno)
- PNMT (phenylethanolamine N-methyltransferase): marker via orthology, IEA based on Pnmt (Rno) | implicated, IAGP PMID:14553966
- PON1: implicated, IAGP PMID:32034489
- POSTN: marker via orthology, IEA based on Postn (Rno)
- PPARA (peroxisome proliferator activated receptor alpha): implicated via orthology, IEA based on Ppara (Rno)
- PPARG: marker via orthology, IEA based on Pparg (Rno) | implicated, IMP PMID:18316027; IAGP PMID:12923396
- PRKCA (protein kinase C alpha): implicated via orthology, IEA based on Prkca (Rno)
- PRKCB (protein kinase C beta): implicated via orthology, IEA based on Prkcb (Rno)
- PRKCD: marker, IEP PMID:10756122 | implicated via orthology, IEA based on Prkcd (Rno)
- PRKCE: implicated via orthology, IEA based on Prkce (Rno)
- PRKG1: marker via orthology, IEA based on Prkg1 (Rno)
- PRLHR: implicated, IAGP PMID:14691196
- PTGDR: marker via orthology, IEA based on Ptgdr (Rno)
- PTGDS: marker, IEP PMID:11882588
- PTGIS: implicated, IAGP PMID:12372404; IAGP PMID:10577996; IAGP PMID:17070428 | marker via orthology, IEA based on Ptgis (Rno)
- PTGR1: marker via orthology, IEA based on Ptgr1 (Rno)
- PTGS2: implicated via orthology, IEA based on Ptgs2 (Rno)
- PTH: marker, IEP PMID:23460043
- PTK2: implicated via orthology, IEA based on Ptk2 (Rno)
- PTK2B (protein tyrosine kinase 2 beta): implicated, IAGP PMID:18075463 | marker via orthology, IEA based on Ptk2b (Rno)
- PTPN1: marker via orthology, IEA based on Ptpn1 (Rno)
- PTPRC: marker via orthology, IEA based on Ptprc (Rno)
- PTPRD: implicated, IAGP PMID:30237584; IAGP PMID:26425837
- PTPRJ: implicated via orthology, IEA based on Ptprj (Rno)
- QDPR: marker via orthology, IEA based on Qdpr (Rno)
- RAD51: implicated via orthology, IEA based on Rad51 (Rno)
- RAG1: implicated via orthology, IEA based on Rag1 (Rno)
- RAMP2: marker via orthology, IEA based on Ramp2 (Rno) | marker, IEP PMID:11600589 | implicated, IAGP PMID:15797661
- RASGRP3: implicated, IAGP PMID:19421330
- RBFOX2: marker via orthology, IEA based on Rbfox2 (Rno)
- RBP4: marker, IEP PMID:19708176; IEP PMID:20798476 | marker via orthology, IEA based on Rbp4 (Rno)
- RELA: marker via orthology, IEA based on Rela (Rno)
- REN: implicated via orthology, IEA based on Ren (Rno) | implicated, IAGP PMID:16138564
- RESP18: implicated via orthology, IEA based on Resp18 (Rno)
- RETN: implicated, IAGP PMID:12629116
- RFFL: marker via orthology, IEA based on Rffl (Rno)
- RGS2: marker via orthology, IEA based on Rgs2 (Rno)
- RGS4: marker via orthology, IEA based on Rgs4 (Rno)
- RGS5: marker via orthology, IEA based on Rgs5 (Rno)
- RHOA: marker via orthology, IEA based on Rhoa (Rno)
- RNLS: implicated, IAGP PMID:21617193; IAGP PMID:21964580
- RNPEP: implicated via orthology, IEA based on Rnpep (Rno)
- S100B: marker, IEP PMID:21130083
- S1PR1: implicated via orthology, IEA based on S1pr1 (Rno)
- SBF1: implicated via orthology, IEA based on Sbf1 (Rno)
- SCNN1A: marker via orthology, IEA based on Scnn1a (Rno)
- SCNN1B: marker via orthology, IEA based on Scnn1b (Rno)
- SCNN1G: marker via orthology, IEA based on Scnn1g (Rno)
- SERPINA1 (serpin family A member 1): marker, IEP PMID:10353322
- SERPINE1: marker, IEP PMID:8355419 | implicated via orthology, IEA based on Serpine1 (Rno)
- SERPINE2: marker via orthology, IEA based on Serpine2 (Rno)
- SERPINF2: marker, IEP PMID:9361364
- SGK1: implicated, IAGP PMID:16221215
- SH2B3: implicated via orthology, IEA based on Sh2b3 (Rno)
- SLC12A2: implicated via orthology, IEA based on Slc12a2 (Rno)
- SLC2A1: marker via orthology, IEA based on Slc2a1 (Rno)
- SLC2A14: marker via orthology, IEA based on Slc2a3 (Rno)
- SLC2A3: marker via orthology, IEA based on Slc2a3 (Rno)
- SLC4A4: marker via orthology, IEA based on Slc4a4 (Rno)
- SLC5A2: implicated via orthology, IEA based on Slc5a2 (Rno)
- SLC6A19: marker via orthology, IEA based on Slc6a19 (Rno)
- SLC6A2: implicated, IAGP PMID:17124432
- SLC6A3: marker via orthology, IEA based on Slc6a3 (Rno)
- SLC8A1: marker via orthology, IEA based on Slc8a1 (Rno) | implicated, IAGP PMID:15824464; IAGP PMID:15785003
- SLC9A3: implicated via orthology, IEA based on Slc9a3 (Rno)
- SOD1: implicated, IMP PMID:16716903 | marker via orthology, IEA based on Sod1 (Rno) | marker, IEP PMID:17198913
- SOD2 (superoxide dismutase 2): implicated, IDA PMID:16716903 | implicated via orthology, IEA based on Sod2 (Rno)
- SOD3: implicated via orthology, IEA based on Sod3 (Rno)
- SQSTM1: marker via orthology, IEA based on Sqstm1 (Rno)
- SRC: implicated via orthology, IEA based on Src (Rno)
- SRF: implicated via orthology, IEA based on Srf (Rno)
- SST: marker via orthology, IEA based on Sst (Rno)
- STS: marker via orthology, IEA based on Sts (Rno)
- TAC3: marker via orthology, IEA based on Tac3 (Rno)
- TACR3: implicated via orthology, IEA based on Tacr3 (Rno)
- TBXAS1: implicated via orthology, IEA based on Tbxas1 (Rno)
- TF: marker, IEP PMID:14974364
- TFPI: marker via orthology, IEA based on Tfpi (Rno)
- TGFB1: marker via orthology, IEA based on Tgfb1 (Rno) | marker, IEP PMID:26502942
- TH: marker via orthology, IEA based on Th (Rno) | implicated, IAGP PMID:16636198
- THBD: marker, IEP PMID:17401180; IEP PMID:16095049 | marker via orthology, IEA based on Thbd (Rno)
- TIMP1 (TIMP metallopeptidase inhibitor 1): marker via orthology, IEA based on Timp1 (Rno) | marker, IEP PMID:19506087
- TJP2 (tight junction protein 2): marker via orthology, IEA based on Tjp2 (Rno)
- TNF: marker via orthology, IEA based on Tnf (Rno) | implicated, IAGP PMID:16202847 | implicated via orthology, IEA based on Tnf (Rno)
- TNFRSF11B: marker, IEP PMID:22050177
- TPH2: implicated via orthology, IEA based on Tph2 (Rno)
- TRH: implicated via orthology, IEA based on Trh (Rno)
- TRHR: implicated via orthology, IEA based on Trhr (Rno) | implicated, IAGP PMID:11566956
- UCN: marker, IEP PMID:16915033
- UCN2 (urocortin 2): implicated, IDA PMID:19204182
- UCP1: implicated, IAGP PMID:17635070
- UCP2: implicated via orthology, IEA based on Ucp2 (Rno) | implicated, IAGP PMID:15106800
- UCP3: marker via orthology, IEA based on Ucp3 (Rno)
- UGCG (UDP-glucose ceramide glucosyltransferase): marker via orthology, IEA based on Ugcg (Rno)
- UTS2: marker, IEP PMID:15201550 | implicated via orthology, IEA based on Uts2 (Rno)
- UTS2R: implicated via orthology, IEA based on Uts2r (Rno)
- VCAM1: implicated via orthology, IEA based on Vcam1 (Rno) | marker via orthology, IEA based on Vcam1 (Rno) | marker, IEP PMID:20569722
- VEGFA: implicated, IMP PMID:20630084 | marker, IEP PMID:16164572
- VHL: implicated, IAGP PMID:12500216
- VWF: marker via orthology, IEA based on Vwf (Rno)
- WNK1: implicated, IAGP PMID:16301342
- WNK4: implicated, IAGP PMID:15110905 | implicated via orthology, IEA based on Wnk4 (Rno)
- XDH: implicated, IMP PMID:18728266; IAGP PMID:18712049 | marker via orthology, IEA based on Xdh (Rno)
- XRCC1: implicated, IAGP PMID:25529925
- XRCC3: implicated, IAGP PMID:25529925
- YWHAZ: marker via orthology, IEA based on Ywhaz (Rno)
- YY1AP1: implicated, IAGP

Shown not to apply (21):
- ADD2 : not implicated, IAGP PMID:16497648
- ADORA1 : not implicated, IAGP PMID:15257174
- ADORA2A (adenosine A2a receptor)
- ADRA2A : not implicated, IAGP PMID:16636200
- ADRB2 : not implicated, IAGP PMID:17221209
- AGT : not implicated, IAGP PMID:16514903
- AGTR1 : not implicated, IAGP PMID:9456365
- ALAD (aminolevulinate dehydratase): not implicated, IAGP PMID:11335187
- ALDH2 : not implicated, IAGP PMID:12484509
- CHGA : not implicated, IAGP PMID:20113265
- CLCNKB : not implicated, IAGP PMID:16003175
- EDN1 : not implicated, IAGP PMID:11593097
- FMO3 : not implicated, IAGP PMID:16324215
- GNB3 : not implicated, IAGP PMID:16908025
- HTR2A : not implicated, IAGP PMID:15659047
- KLK1 : not implicated, IAGP PMID:15167446
- LTA (lymphotoxin alpha): not implicated, IAGP PMID:15533732
- NOS3 : not implicated, IAGP PMID:10981549
- PNMT : not implicated, IAGP PMID:17645789
- SGK1 : not implicated, IAGP PMID:15304560
- TGFB3 (transforming growth factor beta 3): not implicated, IAGP PMID:15924806

Further genes annotated to more specific terms (291):
ACKR5, ACVR1, ACVR2B, ACVRL1, ADAMTS13, ADORA2A, AHSP, AKR1C3, ALAS1, ALB, ALOX5AP, ANGPT2, APELA, APEX1, APLNR, ARID1A, ASB4, ATF4, ATP13A3, ATP1B1, ATP2A2, ATP2B2, ATP2B3, ATP2B4, ATP5PF,
AXIN2, BCL2L1, BIRC5, BMP7, BMPR1A, BMPR1B, BMPR2, C1QTNF7, CALB1, CAMK2D, CAPNS1, CASR, CAVIN1, CCDC80, CCN2, CCN3, CCND2, CD209, CD274, CD28, CD40, CD40LG, CD46, CD86, CDH2,
CDH5, CDK7, CDKN1A, CDKN1B, CDKN1C, CMA1, COL1A1, COL4A1, COL4A2, CP, CREBBP, CSF3, CST3, CTNND1, CTSS, CUBN, CX3CL1, CX3CR1, CXCL10, CXCR3, CXCR4, CYP24A1, CYP27B1, CYP2C8, CYP3A5,
CYSLTR1, DAB2IP, DDIT3, DHPS, DNAH8, DNM1L, DOHH, DYRK1A, EBAG9, EBI3, EGLN3, EGR1, EIF2AK2, EIF2AK3, EIF2AK4, EIF5A, EIF5AL1, ELN, ENTPD1, EPAS1, EPHX1, EPO, ERAP1, ERAP2, ERBB2,
ERG, ESR1, F2, F5, FABP4, FAS, FASLG, FBXO32, FGFR1, FGFR2, FIS1, FLT1, FOXF1, G6PD, GAMT, GATA2, GATA4, GATA6, GATM, GC, GOT1, GOT2, GPX4, GRK4, GSN,
GSTP1, H19, HAS1, HAS2, HAS3, HBB, HDAC1, HDAC2, HDAC3, HDAC4, HDAC5, HIF3A, HK1, HLA-A, HLA-DPB1, HLA-DQB1, HMGB1, HMGCR, HNF1A, HPGD, HSP90AA1, HSP90AA4P, HSPA1A, HSPA1B, HYAL1,
HYAL2, ID1, IDO1, IFNG, IFNGR1, IL13, IL13RA1, IL13RA2, IL2, IL23R, IL33, IL33R, ISCU, ITGA4, ITGA5, ITGAM, ITPR1, ITPR2, ITPR3, KCNK3, KISS1, LAMA2, LCN2, LNPEP, MAP3K7,
MAPK1, MAPK3, MB, MFN1, MIR1233-1, MIR125A, MIR126, MIR140, MIR143, MIR144, MIR148A, MIR152, MIR155, MIR17, MIR200A, MIR21, MIR210, MIR216A, MIR221, MIR223, MIR23A, MIR423, MIR520A, MIR675, MPO,
MT-ND1, MTHFR, MYC, NAMPT, NFATC2, NNMT, NOG, NOTCH1, NOTCH2, NOX1, NPR2, NR1H3, PARK7, PCNA, PDCD1, PDCD4, PDE3A, PDE5A, PDGFA, PDIA3, PECAM1, PEG10, PHACTR1, PLAUR, PML,
PRKG2, PRL, PROC, PTEN, PTGDR2, PTGER2, PTGER3, PTGIR, PTGS1, PTPN2, RARRES2, ROBO1, ROBO4, RYR1, RYR2, RYR3, S100G, SARS2, SELENOP, SLC12A3, SLC1A5, SLC2A4, SLC39A12, SLC6A4, SLC9A1,
SMAD1, SMAD4, SMAD6, SMAD7, SMAD9, SMPD3, SMS, SOX17, SPP1, SRSF1, STAT3, STOX1, TAC1, TACR1, TACR2, TEK, TERT, TGFBR1, TGFBR2, THPO, TIMP4, TLR3, TLR4, TNC, TNFRSF12A,
TNFRSF1B, TNFSF4, TOP2A, TP53BP1, TRIM63, TRPC3, TRPC4, TRPC6, TRPV4, TRPV5, TRPV6, TWIST1, VDR, VEGFB, VIM, VIP

Disease: hypertension
An artery disease characterized by chronic elevated blood pressure in the arteries.
Identifier: DOID:10763
Synonyms: high blood pressure; high blood pressures; HTN; hyperpiesia; vascular hypertensive disorder
Parent terms: is a artery disease
Child terms with annotated genes: hypertension and brachydactyly syndrome (1); malignant hypertension (4); essential hypertension (34); secondary hypertension (58); hypertensive retinopathy (1); pulmonary hypertension (262); Pregnancy-Induced Hypertension (143)
